Organism: Mus musculus
Source: miEAA, miRWalk GO mature

microRNAs (4):
- mmu-miR-124-3p
- mmu-miR-149-5p
- mmu-miR-24-3p
- mmu-miR-541-5p

microRNA set: GO0031581 hemidesmosome assembly
